priRNA 3'-end processing
Mus musculus, Gene Ontology annotations

The process of forming the mature 3' end of a priRNA molecule.

Identifier: GO:1990431
Synonyms: primal small RNA 3'-end processing; priRNA 3' end processing
Parent terms: is a regulatory ncRNA 3'-end processing
Aspect: biological process
Evidence codes: IBA biological aspect of ancestor

Genes annotated directly (2):
- Parn (poly(A)-specific ribonuclease (deadenylation nuclease)): involved in, IBA
- Pnldc1 (poly(A)-specific ribonuclease (PARN)-like domain containing 1): involved in, IBA
